Organism: Xenopus tropicalis
Source: Gene Ontology annotations
Aspect: cellular component
Evidence codes: IBA biological aspect of ancestor; IEA electronic annotation; ISS sequence or structural similarity

Genes annotated directly (1):
- slc30a5 (solute carrier family 30 (zinc transporter), member 5): located in, ISS; IEA

Genes annotated directly: located in, IEA (15):
- sec24d (SEC24 homolog D, COPII coat complex component)
- srebf1 (sterol regulatory element binding transcription factor 1)
- pef1 (penta-EF-hand domain containing 1)
- sec23a (Sec23 homolog A, COPII coat complex component)
- sec24c (SEC24 homolog C, COPII coat complex component)
- sec23b (Sec23 homolog B, COPII coat complex component)
- sec24b (SEC24 homolog B, COPII coat complex component)
- sec31a (SEC31 homolog A, COPII coat complex component)
- tmed7 (transmembrane p24 trafficking protein 7)
- sec31b (SEC31 homolog B, COPII coat complex component)
- scap (SREBF chaperone)
- pdcd6 (programmed cell death 6)
- srebf2 (sterol regulatory element binding transcription factor 2)
- sec24a (SEC24 homolog A, COPII coat complex component)
- vma21 (VMA21, vacuolar ATPase assembly factor)

Genes annotated directly: is active in, IBA (6):
vti1b, vti1a, sec16b, gosr2, sec22b, uso1

Further genes annotated to more specific terms (4):
- LOC100491292 (circularly permutated Ras protein 1)
- sar1a (secretion associated, Ras related GTPase 1A)
- sec13 (SEC13 homolog, nuclear pore and COPII coat complex component)
- sar1b (secretion associated, Ras related GTPase 1B)

GO term: ER to Golgi transport vesicle membrane
The lipid bilayer surrounding a vesicle transporting substances from the endoplasmic reticulum to the Golgi.
Identifier: GO:0012507
Synonyms: COPII coated vesicle membrane; endoplasmic reticulum to Golgi transport vesicle membrane; endoplasmic reticulum-Golgi transport vesicle membrane; ER to Golgi constitutive secretory pathway transport vesicle membrane; ER-Golgi transport vesicle membrane
Parent terms: is a transport vesicle membrane; is a coated vesicle membrane; part of COPII-coated ER to Golgi transport vesicle
Child terms with annotated genes: COPII vesicle coat (12)
